Organism: Homo sapiens
Source: ChEA3, GTEx co-expression library
Content: the 300 genes whose expression follows the factor's most closely across GTEx samples

Co-expressed genes (300):
TWIST1 RECK MME CTHRC1 TRAM2 CCBE1 PAPPA CD109 COL6A3 FAP GPX8 LOX PCDH18 LINC00619 DIRC1 STEAP1 COL1A2 DKK1 OLFML3 VGLL3 LINC02454 ADAMTS2 OR7E12P LINC01117 ULBP3
HTR7P1 SEPTIN11 COL5A2 MMP14 CLEC11A RCN1 PCOLCE TMEM119 MIR199A2 DSEL FBN1 WNT5A IGF2BP2 LINC01426 LINC01111 LINC00968 ADM PCDHGA11 PRR16 KDELR3 LOXL2 AGAP2-AS1 CCN4 LAMC1 PCDHGB4
KCNK2 TSSC2 RCN3 IKBIP LINC01204 SNAI2 GAS6-DT LINC00517 DSE ADAM12 TRAM1 YIPF5 EXT2 EIF2AK4 RPSAP52 FRMD6 PXDN FKBP10 CLMP HOXC8 POGLUT2 LINC02015 BRIX1 NT5E CALU
GREM1 ANXA5 STEAP1B FSTL1 COL12A1 ADAMTS12 CCDC80 HOXC6 MYOF AZI2 ADAM9 HOXC-AS3 PSG5 GPR176 COL1A1 SPIN2A BICC1 LINC01960 CEMIP SVEP1 ABL2 LGALS1 RFX8 IGF2BP3 REV3L
SIM1 PRKD1 LINC00960 TPM4 GOPC SRGAP1 MYOSLID ADAMTS5 LINC00525 PSG1 SAR1A LINC00519 INSYN2B OR1J4 LNCTAM34A ALDH1L2 PTX3 MIR4527HG HS3ST3A1 HAS2 DNM3OS PCDHGA10 EVA1B C6orf120 TAF1B
KIRREL1 CTSK GDF5 LRP1 FBLN1 ANXA2 SWINGN MFAP2 BCL2L2-PABPN1 FKBP9 HMGA2 ADGRA2 LINC01119 LINC00941 OR1Q1 LNCOG AXL FKBP14 ULBP1 MRC2 LINC00601 GNB4 WASHC5 PCDHGA12 FN1
PLOD2 ACKR4 EDA2R ASCC3 CD248 CMKLR2 IFNE CLMAT3 SRPX DTWD1 FGF5 LAMA4 RRAS2 P3H1 SHC1 LAMC1-AS1 OR1J2 FAF2 FBN2 ZNF469 PLOD3 CYP7B1 LINC02257 NECTIN3 PCDHGA7
HIF1A CHST14 SNAPC1 HOXC4 HOXC-AS2 OPN3 HIF1A-AS1 GCNT1 LINC01465 GTF2H3 ACBD3 MIR221 NID2 LYRM4-AS1 SLC1A5 SBF2 PTGES RECQL ADAMTSL1 DAB2 EMC1 RUNX2 BMPER CSF1 PLOD1
THBS1 VASN C8orf48 ADAMTS6 MXRA8 POFUT1 CUL4B ARSJ XYLT1 CDK4 SLC35B2 ITPRIPL2 LINC00595 KLHL9 RAI14 NID1 TNPO1 RAB13 CD276 MGAT2 TTPAL LINC01638 PDGFRA LINC01085 CHAMP1
FKBP7 LINC02349 SLC2A10 LINC00607 OSTC CDH11 DCBLD2 TMX3 SSB SKP2 MED1 CDK15 SLC24A1 MIR4435-2HG ITGBL1 LINC00840 ASPH TMEM50A AMOTL2 MAN2A1 DYNC2H1 TIGD6 FKTN PALM2AKAP2 PWP1
CKAP4 CNIH1 FAT4 HFE FCF1 CPM COL5A1 GTF2H1 GARS1 COL6A2 IL1R1 PRSS12 CYTOR XG TNPO1-DT CYP19A1 HOXC11 XPOT ACVR1 EEA1 LINC01775 BNC2-AS1 LAMB1 UTP23 LINC01787
PSG4 LMO7-AS1 DCBLD1 ASAP1 FBXW8 RAET1E-AS1 GCC2-AS1 COL3A1 ANKRD28 PTGFR ZNHIT6 FAM114A1 MMP2 SNX6 YY2 TAF2 RIMOC1 GALNT5 HYCC1 NBPF3 FOXD1 GNPNAT1 PSMD5 HEATR1 GOLGA5

Transcription factor: TWIST2 (twist family bHLH transcription factor 2)
